Transcription factor: FOXD4L5 (forkhead box D4 like 5)
Species: Homo sapiens
Database: ChEA3 tissue library, endocrine glands
Content: genes co-expressed with the factor in samples of this tissue

Co-expressed genes (300):
SEPTIN7P1, PYDC1, AC069282.6, RNF151, CICP22, RP13-1056D16.2, RP11-356C4.6, KRTAP10-7, CTB-96E2.2, TSBP1, RP11-89B16.2, THUMPD1P1, GOLGA8EP, AIFM1P1, RP11-708L7.9, RP11-216N14.5, CICP11, KRT18P39, CTC-360J11.4, IL13, SLC22A14, CALHM3, OR7E105P, RFPL4AP1, ADORA2BP1,
CICP8, RP11-126O22.11, OR4A16, OR2J4P, NPAP1P6, SPACA1, FO538757.2, TTC39DP, CIMAP1D, SLC6A19, SMPD4P2, KARS1P1, SRY, RP11-1378G18.1, H2BW2, SSU72P6, MTND1P20, GAGE12C, GAGE12D, DNM1P49, OR11K2P, SLC32A1, HMX2, RP11-347C12.12, AC010522.1,
CEACAM18, SSU72L5, RP11-163O19.11, RP11-102M11.1, RP11-219G17.6, AC006509.4, UCMA, TRIM43, CICP23, AC011406.2, RP11-293B20.2, PRR30, RP11-1060J15.5, TPT1P11, NBPF7P, SSU72L4, OR2M5, RP11-433P17.1, RP11-564C4.4, UNC93B2, OR2M7, KRT74, POM121L12, AC010150.1, RP11-345P4.11,
KIR3DP1, BCRP6, RPL7P25, RP11-716A19.3, PGAM4P2, CT45A1, CFAP77, AC092159.1, FAM90A17, TRBV7-9, AC009237.10, WFIKKN1, FIG4, KRT17P1, TTTY25P, USP17L22, RP11-536P16.4, TECRP2, TMEM256P1, SP9, AK4P5, CTD-3148I10.9, AKR1B1P6, RP11-90H3.1, PRELID3BP10,
CYP2A7P1, RP11-344L13.1, IMPDH1P11, FECHP1, AP000350.8, RP11-4M23.4, KRTAP10-3, KIR2DS4, HMGN2P30, PRAMEF6, OTP, YPEL5P2, RP11-414H17.2, RP11-536P16.8, CYP2C59P, RP11-241F15.5, HSPD1P10, RP11-400K9.2, POTED, USP17L16P, CTC-523E23.10, RP1-290I10.2, WFDC12, PDLIM1P3, DNM1P34,
CTD-3236F5.1, NUDT19P5, RBPJP6, VSTM2B, SPACA3, RPL23AP4, RP11-56P9.10, ODF4, RPS24P16, KRTAP6-3, AC007322.3, AC010141.1, OR2L8, SLC28A1, KRT8P40, RP11-371E8.2, CYP2C9, PURG, ZFRP1, IGLV3-13, PGLYRP1, SPATA31E1, HTR4, GOLGA8DP, PRDM9,
MARCKSL1P1, S100A7A, RP11-281O15.7, AC006461.2, SLC22A8, RP11-640N20.8, ANKRD26P3, KRR1P1, TBC1D21, SEPHS1P1, GOLGA2P8, FAM201B, SHMT1P1, RP11-4K3__A.3, RP11-467J12.2, ABC14-864958H18.2, ZIC5, RP11-382J24.2, GLDCP1, RP11-129B9.2, DCAF13P2, GRPEL2P3, PSMC1P13, ABCD1P2, PLPPR5,
TUBB8P3, ADAM6, MTCO3P30, BAAT, RPS4XP19, AL133244.1, PIEZO1P2, MTCYBP14, MAGEB6B, MARK2P15, POLG2, HNRNPH1P2, KRT18P50, GDPD3, KB-1396H2.2, CHRNA2, AKR1C8, MRPS31P1, PROX2, MYBPHL, MTATP6P30, UROC1, BCRP7, OR1X5P, CH507-152C13.4,
ANKRD53, KRT16P1, TYW3, RP11-5N19.3, CAPN14, CUBNP1, GPR32P1, RP11-288K12.1, HAPLN4, TSN, KCNV2, RP11-548K12.1, RP11-883G10.1, ELMO2P1, RP11-528A4.3, PDCD6IPP1, MTND2P13, RP11-333A23.2, RFX8, KRT8P29, TERF1P5, RP11-674I16.1, BX072566.1, GOT2P2, SPATA8,
EOMES, XRCC6P4, FAM90A5, KIR3DL1, CICP26, PUDPP2, RP11-262H14.5, RP11-302F12.2, THAP12P5, PHB1P15, HPS3, REM2, GSTA10P, RP11-440J4.2, USP17L9P, SLC10A1, GPR137B, RP1-232L24.4, GALR3, KRT18P24, RP11-727F15.14, MESP1, RP11-745H7.1, CTD-3074O7.11, PTPN2P2,
ZBTB5, NAALAD2, OR2F1, RP11-104C4.2, CD160, RP11-115A14.1, SMPD4P1, RPS18P9, TAS1R1, CCDC87, MYLKP1, RABIF, LLNLR-276E7.1, KRT25, UOX, CTD-3187F8.12, RP1-102E24.9, RP11-667F9.1, PRR23B, AK6, RPL4P4, DPP8, U47924.6, ABCA4, TTC1,
KISS1R, PTP4A1P7, REXO1L6P, NAA30, CCDC83, AC064836.3, VPS45, LAIR2, KRTAP5-1, SUMO1P2, TMBIM7P, LINC02881, OR8D2, RPL36AP15, CHRNB3, DNAJC27, NSRP1P1, RP11-251G23.2, PPP2CB, EPHA6, RP11-178H8.3, VPS4B, FZD9, TM9SF4, KB-226F1.5
